Gene group: Peroxisome proliferator activated receptors (PPAR)
Species: Homo sapiens
Database: HGNC gene groups
Identifier: HGNC group 2071
Parent terms: subgroup of Nuclear hormone receptors (NR)

Members (3):
- PPARA (peroxisome proliferator activated receptor alpha)
- PPARD (peroxisome proliferator activated receptor delta)
- PPARG (peroxisome proliferator activated receptor gamma)
